Organism: Homo sapiens
Source: Probes & Drugs

Targets (5):
- AMPC: biochemical pActivity 4.8
- TSHR (thyroid stimulating hormone receptor): biochemical pActivity 4.9
- LMNA (lamin A/C): biochemical pActivity 4.75
- MAPT (microtubule associated protein tau): biochemical pActivity 4.5
- ALDH1A1 (aldehyde dehydrogenase 1 family member A1): biochemical pActivity 5.4

Compound: WAY-601514
